Organism: Candidozyma auris
Source: Gene Ontology annotations
Aspect: biological process
Evidence codes: IEA electronic annotation

Genes annotated directly (3):
- B9J08_000026: acts upstream of or within, IEA
- B9J08_004393: acts upstream of or within, IEA
- CJI97_004456: acts upstream of or within, IEA

Further genes annotated to more specific terms (13):
CJI97_001368, CJI97_000818, B9J08_004601, B9J08_002020, B9J08_000816, CJI97_003384, CJI97_005101, CJI97_000827, B9J08_002742, CJI97_002796, CJI97_000834, B9J08_003309, B9J08_004965

GO term: pyrimidine nucleotide biosynthetic process
The chemical reactions and pathways resulting in the formation of a pyrimidine nucleotide, a compound consisting of nucleoside (a pyrimidine base linked to a deoxyribose or ribose sugar) esterified with a phosphate group at either the 3' or 5'-hydroxyl group of the sugar.
Identifier: GO:0006221
Synonyms: pyrimidine nucleotide anabolism; pyrimidine nucleotide biosynthesis; pyrimidine nucleotide formation; pyrimidine nucleotide synthesis
Parent terms: is a pyrimidine nucleotide metabolic process; is a nucleotide biosynthetic process; is a pyrimidine-containing compound biosynthetic process
Child terms with annotated genes: pyrimidine ribonucleotide biosynthetic process (8); pyrimidine deoxyribonucleotide biosynthetic process (5)
